# hydrolase activity, acting on carbon-nitrogen (but not peptide) bonds

Organism: Schizosaccharomyces pombe
Source: Gene Ontology annotations
Aspect: molecular function
Evidence codes: IEA electronic annotation

Catalysis of the hydrolysis of any carbon-nitrogen bond, C-N, with the exception of peptide bonds.

Genes annotated directly: enables, IEA (5):
cda1, gud1, hhy1, ura1, ure2

Further genes annotated to more specific terms (55):
- ada1 (adenosine deaminase Ada1)
- ade10 (bifunctional IMP cyclohydrolase/phosphoribosylaminoimidazolecarboxamideformyltransferase)
- ade9 (trifunctional formate-tetrahydrofolate ligase/methenyltetrahydrofolate cyclohydrolase/methylenetetrahydrofolate dehydrogenase)
- arg5 (arginine specific carbamoyl-phosphate synthase subunit Arg5)
- aru1 (arginase Aru1)
- car1 (arginase Car1)
- cdd1 (cytidine deaminase Ccd1)
- clr3 (class 2 histone deacetylase Clr3)
- clr6 (class 1 histone deacetylase Clr6)
- dal2 (allantoicase)
- dcd1 (deoxycytidylate deaminase)
- dea2 (adenine deaminase Dea2)
- fah1 (acetamidase)
- fah2 (fatty-acid amide hydrolase)
- fol2 (GTP cyclohydrolase)
- gpi12 (pig-L family GPI synthesis protein)
- gta1 (glutamyl-tRNA amidotransferase alpha subunit)
- his4 (imidazoleglycerol-phosphate synthase)
- his7 (phosphoribosyl-AMP cyclohydrolase/phosphoribosyl-ATP pyrophosphohydrolase His7)
- hnt1 (adenosine 5'-monophosphoramidase)
- hos2 (class 1 histone deacetylase Hos2)
- mmf1 (mitochondrial matrix protein, YjgF family protein Mmf1, reactive intermediate imine deaminase A homolog Mmf1)
- mmf2 (Pmf1-like isoleucine synthesis protein mmf2)
- ngl1 (peptide N-glycanase)
- nit1 (nitrilase superfamily protein)
- nta1 (protein N-terminal amidase nta1)
- pnc1 (nicotinamidase Pnc1)
- qns1 (glutamine-dependent NAD(+) synthetase)
- rib1 (GTP cyclohydrolase)
- rib2 (bifunctional CMP deaminase family methyltransferase/riboflavin-specific deaminase)
- sno1 (glutamine aminotransferase subunit)
- SPOM_SPAC11D3.09 (agmatinase)
- SPOM_SPAC11D3.14C (oxoprolinase)
- SPOM_SPAC11D3.15 (ATP-hydrolizing 5-oxoprolinase)
- SPOM_SPAC13C5.04 (amidotransferase)
- SPOM_SPAC186.03 (L-asparaginase)
- SPOM_SPAC26A3.11 (mitochondrial omega-amidase)
- SPOM_SPAC869.01 (amidase)
- SPOM_SPAC869.04 (formamidase-like protein)
- SPOM_SPAC922.03 (1-aminocyclopropane-1-carboxylate deaminase)
- SPOM_SPAC977.12 (L-asparaginase)
- SPOM_SPAPB24D3.03 (agmatinase)
- SPOM_SPBC1683.02 (adenine/adenosine deaminase family protein)
- SPOM_SPBC8E4.03 (agmatinase 2)
- SPOM_SPBPB21E7.09 (L-asparaginase)
- SPOM_SPBPB2B2.05 (class I glutamine amidotransferase family protein)
- SPOM_SPBPB8B6.05C (L-asparaginase)
- SPOM_SPCC285.04 (transthyretin/hydroxyisourate hydrolase domain-containing protein)
- SPOM_SPCC965.09 (omega-amidase-like protein)
- SPOM_SPCC965.14C (cytosine deaminase)
- tad1 (tRNA specific adenosine deaminase)
- tad2 (tRNA specific adenosine-34 deaminase subunit Tad2)
- thf1 (C1-5,6,7,8-tetrahydrofolate (THF) synthase, trifunctional enzyme Thf1)
- ura2 (dihydroorotase Ura2)
- urg1 (GTP cyclohydrolase II)

Identifier: GO:0016810
Parent terms: is a hydrolase activity
Child terms with annotated genes: hydrolase activity, acting on carbon-nitrogen (but not peptide) bonds, in linear amides (29); hydrolase activity, acting on carbon-nitrogen (but not peptide) bonds, in cyclic amides (4); hydrolase activity, acting on carbon-nitrogen (but not peptide) bonds, in linear amidines (6); hydrolase activity, acting on carbon-nitrogen (but not peptide) bonds, in cyclic amidines (18); deaminase activity (14)
